Set: GOBP_NEUTRAL_LIPID_BIOSYNTHETIC_PROCESS
Species: Mus musculus
Database: MSigDB 2026.2.Mm, GO biological process
Description: neutral lipid biosynthetic process
Exact source: GO:0046460

Members (54):
Acsl1, Acsl4, Acsl5, Acsl6, Agmo, Agpat2, Apoc3, Avil, Awat2, C3, Cnep1r1, Ctdnep1, Dgat1, Dgat2, Dgat2l6, Fabp1, Fabp2, Gk, Gpam, Gpat2, Gpat3, Gpat4, Gpld1, Kat5, Ldlr,
Lpgat1, Lpin1, Lpin2, Lpin3, Lpl, Mfsd2a, Mogat1, Mogat2, Nr1h2, Nr1h3, Nr1h4, Pla2g15, Pla2g4a, Plce1, Plin5, Plpp1, Pnpla2, Pnpla3, Rgn, Scarb1, Scp2, Sik1, Sirt1, Slc27a1, Srebf1,
Tcf7l2, Thrsp, Tmem68, Tmx1
